Organism: Mus musculus
Source: miEAA, miRWalk GO mature

microRNAs (2):
- mmu-miR-124-3p
- mmu-miR-26a-5p

microRNA set: GO0009086 methionine biosynthetic process
